carnitine O-palmitoyltransferase activity
Xenopus laevis, Gene Ontology annotations

Catalysis of the reaction: palmitoyl-CoA + L-carnitine = CoA + L-palmitoylcarnitine.

Identifier: GO:0004095
Parent terms: is a carnitine O-acyltransferase activity; is a O-palmitoyltransferase activity
Aspect: molecular function
Evidence codes: IEA electronic annotation

Genes annotated directly: enables, IEA (4):
cpt1al.L, cpt1b.L, cpt2.L, cpt2.S
